Organism: Rattus norvegicus
Source: miEAA, GO Annotations indirect mature

microRNAs (40):
rno-miR-1-3p rno-miR-103-3p rno-miR-107-3p rno-miR-132-3p rno-miR-133a-3p rno-miR-133b-3p rno-miR-138-5p rno-miR-139-5p rno-miR-140-5p rno-miR-141-3p rno-miR-144-3p rno-miR-151-5p rno-miR-15b-5p rno-miR-16-5p rno-miR-181c-5p rno-miR-192-5p rno-miR-199a-5p rno-miR-19b-3p rno-miR-200a-3p rno-miR-21-5p rno-miR-212-3p rno-miR-221-5p rno-miR-24-3p rno-miR-27a-3p rno-miR-290
rno-miR-29a-3p rno-miR-29b-3p rno-miR-30a-5p rno-miR-30c-1-3p rno-miR-320-3p rno-miR-335 rno-miR-344b-1-3p rno-miR-34a-5p rno-miR-350 rno-miR-378a-3p rno-miR-503-5p rno-miR-672-5p rno-miR-93-5p rno-miR-9a-3p rno-miR-9a-5p

microRNA set: response to insulin (GO:0032868)
